Organism: Homo sapiens
Source: Harmonizome dataset GO Biological Process Annotations
Set type: biological process
Association: gene-biological process associations from curated gene annotations
Measurement: association by literature curation

Genes (9):
ADA ADCYAP1 ADORA3 BTK EDN1 EDNRA LYN SNAP23 YWHAZ

Gene set: histamine secretion
The regulated release of histamine by a cell or tissue. It is formed by decarboxylation of histidine and it acts through receptors in smooth muscle and in secretory systems. (Gene Ontology, GO_0001821)
Link: http://amigo.geneontology.org/amigo/term/GO:0001821
